positive regulation of establishment of Sertoli cell barrier (GO:1904446)
Mus musculus, miEAA, GO Annotations indirect mature

microRNAs (8):
- mmu-miR-181a-5p
- mmu-miR-19b-3p
- mmu-miR-324-3p
- mmu-miR-7b-5p
- mmu-miR-206-3p
- mmu-miR-425-5p
- mmu-miR-222-3p
- mmu-miR-1a-3p
